GO term: neuron apoptotic process
Species: Xenopus laevis
Database: Gene Ontology annotations
Description: Any apoptotic process in a neuron, the basic cellular unit of nervous tissue. Each neuron consists of a body, an axon, and dendrites. Their purpose is to receive, conduct, and transmit impulses in the nervous system.
Identifier: GO:0051402
Synonyms: apoptosis of neuronal cells; apoptosis of neurons; neuron programmed cell death by apoptosis; neuronal cell apoptosis; neuronal cell programmed cell death by apoptosis; programmed cell death of neuronal cells by apoptosis
Parent terms: is a apoptotic process
Aspect: biological process
Evidence codes: ISS sequence or structural similarity

Genes annotated directly (1):
- gapdh.S (glyceraldehyde-3-phosphate dehydrogenase S homeolog): acts upstream of or within, ISS
